CLASP2
Homo sapiens, miEAA, NPInter precursor

microRNAs (3):
- hsa-mir-181c
- hsa-mir-181d
- hsa-mir-6807
